Organism: Mus musculus
Source: miEAA, NPInter precursor

microRNAs (1):
mmu-mir-200b

microRNA set: NONMMUG024777
